Disease: immunodeficiency-centromeric instability-facial anomalies syndrome 1
Species: Danio rerio
Database: Alliance of Genome Resources disease annotations
Description: An immunodeficiency-centromeric instability-facial anomalies syndrome characterized by autosomal recessive inheritance, facial dysmorphism and immunoglobulin deficiency of lymphocytes that has material basis in homozygous or compound heterozygous mutation in the DNMT3B gene on chromosome 20q11.2.
Identifier: DOID:0090008
Synonyms: CENTROMERIC INSTABILITY OF CHROMOSOMES 1,9 AND 16 AND IMMUNODEFICIENCY; CIID; ICF1; ICF syndrome 1; IMMUNE DEFICIENCY, VARIABLE, WITH CENTROMERIC INSTABILITY OF CHROMOSOMES 1, 9, AND 16
Parent terms: is a immunodeficiency-centromeric instability-facial anomalies syndrome
Evidence codes: IEA electronic annotation

Associated genes (4):
- dnmt3ba (DNA methyltransferase 3 beta, duplicate a): implicated via orthology, IEA based on DNMT3B (Hsa), Dnmt3b (Mmu)
- dnmt3bb.1 (DNA methyltransferase 3 beta, tandem duplicate b.1): implicated via orthology, IEA based on DNMT3B (Hsa), Dnmt3b (Mmu)
- dnmt3bb.2 (DNA methyltransferase 3 beta, tandem duplicate b.2): implicated via orthology, IEA based on DNMT3B (Hsa)
- dnmt3bb.3 (DNA methyltransferase beta, tandem duplicate b.3): implicated via orthology, IEA based on DNMT3B (Hsa)
